Organism: Homo sapiens
Source: miEAA, GO Annotations indirect mature

microRNAs (141):
hsa-miR-518c-5p, hsa-miR-4728-5p, hsa-miR-548b-5p, hsa-miR-432-3p, hsa-miR-18a-5p, hsa-miR-548ae-5p, hsa-miR-6785-5p, hsa-miR-6754-3p, hsa-miR-619-5p, hsa-miR-3667-3p, hsa-miR-6085, hsa-miR-548c-5p, hsa-miR-6846-3p, hsa-miR-18b-5p, hsa-miR-765, hsa-miR-196a-5p, hsa-miR-4433a-3p, hsa-miR-8065, hsa-miR-200a-3p, hsa-miR-4481, hsa-miR-4739, hsa-miR-7845-5p, hsa-miR-548a-5p, hsa-miR-378j, hsa-miR-6506-5p,
hsa-miR-6742-5p, hsa-miR-6127, hsa-miR-106b-3p, hsa-miR-3679-3p, hsa-miR-6133, hsa-miR-6883-5p, hsa-miR-16-5p, hsa-miR-25-3p, hsa-miR-24-3p, hsa-miR-4782-5p, hsa-miR-4745-5p, hsa-miR-1321, hsa-miR-4723-5p, hsa-miR-5010-5p, hsa-miR-6768-5p, hsa-miR-6822-5p, hsa-miR-4768-3p, hsa-miR-1183, hsa-miR-4659a-3p, hsa-miR-193b-5p, hsa-miR-4659b-3p, hsa-miR-1296-3p, hsa-miR-548as-5p, hsa-miR-6856-3p, hsa-miR-6839-5p,
hsa-miR-559, hsa-miR-548ab, hsa-miR-4756-5p, hsa-miR-548ae-3p, hsa-miR-1249-5p, hsa-miR-6793-3p, hsa-miR-30a-5p, hsa-miR-548aq-5p, hsa-miR-6859-3p, hsa-miR-6876-3p, hsa-miR-548ad-5p, hsa-miR-193b-3p, hsa-miR-615-3p, hsa-miR-2355-5p, hsa-miR-671-5p, hsa-miR-6760-3p, hsa-miR-7111-5p, hsa-miR-140-3p, hsa-miR-3120-5p, hsa-miR-548y, hsa-miR-4496, hsa-miR-6813-5p, hsa-miR-548ar-5p, hsa-miR-548aj-3p, hsa-miR-6734-3p,
hsa-miR-548x-3p, hsa-miR-4665-5p, hsa-miR-625-5p, hsa-miR-361-3p, hsa-miR-149-3p, hsa-miR-34b-3p, hsa-miR-6855-5p, hsa-miR-548au-5p, hsa-miR-548ap-5p, hsa-miR-10a-5p, hsa-miR-4251, hsa-miR-181b-3p, hsa-miR-548ak, hsa-miR-4256, hsa-miR-2276-5p, hsa-miR-3126-5p, hsa-miR-921, hsa-miR-521, hsa-miR-548bb-5p, hsa-miR-548d-5p, hsa-miR-1275, hsa-miR-4510, hsa-miR-7106-5p, hsa-miR-6875-5p, hsa-miR-548w,
hsa-miR-20a-5p, hsa-miR-3170, hsa-miR-4441, hsa-miR-6797-5p, hsa-miR-548j-5p, hsa-miR-6759-3p, hsa-miR-6130, hsa-miR-766-5p, hsa-miR-548i, hsa-miR-548j-3p, hsa-miR-17-5p, hsa-miR-548ay-5p, hsa-miR-4420, hsa-miR-6834-5p, hsa-miR-548h-5p, hsa-miR-5089-5p, hsa-miR-5706, hsa-miR-4433b-3p, hsa-miR-6870-5p, hsa-miR-548o-5p, hsa-miR-548am-5p, hsa-miR-4270, hsa-miR-181b-2-3p, hsa-miR-6129, hsa-miR-548am-3p,
hsa-miR-631, hsa-miR-6802-3p, hsa-miR-4750-3p, hsa-miR-412-3p, hsa-miR-6875-3p, hsa-miR-548aq-3p, hsa-miR-4525, hsa-miR-5698, hsa-miR-141-3p, hsa-miR-548ah-3p, hsa-miR-539-5p, hsa-miR-6750-5p, hsa-miR-4323, hsa-miR-6754-5p, hsa-miR-626, hsa-miR-4738-3p

microRNA set: positive regulation of exit from mitosis (GO:0031536)
